# tail(WBbt:0005741)

Organism: Caenorhabditis elegans
Source: WormEnrichr library Anatomic Associations WormBase 2018
Set type: genes associated with an anatomical structure

Genes (79):
asps-1, B0034.1, cdc-42, cdd-1, ceh-14, chd-3, cwn-1, daf-19, dcap-1, ddo-3, ddr-2, dmd-6, dpy-11, eaf-1, egl-18, egl-20, egl-3, egl-5, ell-1, epg-7, F08B12.4, F09G2.2, F42A10.5, fat-5, fkh-9,
flp-8, fust-1, gap-2, gsr-1, hsp-43, ins-26, ins-33, ins-4, ins-5, ins-6, kcc-3, lec-8, let-418, let-7, lin-44, lir-1, lis-1, lon-1, lron-5, mir-124, mom-2, mom-5, mtm-6, myrf-1, nck-1,
nhr-25, nkat-3, nlp-23, nmy-2, nob-1, nurf-1, pax-3, pha-4, pinn-4, plr-1, pqn-21, qdpr-1, sacm-1L, scav-3, sir-2.1, sma-3, sma-6, sod-2, sod-3, sur-7, tomm-70, tpra-1, ubc-9, uev-1, ugt-29,
unc-130, utx-1, wee-1.3, ztf-6
